Organism: Gallus gallus
Source: Gene Ontology annotations
Aspect: biological process
Evidence codes: IEA electronic annotation

Genes annotated directly (2):
- DLL1 (delta like canonical Notch ligand 1): involved in, IEA
- IGF2 (insulin like growth factor 2): involved in, IEA

GO term: positive regulation of skeletal muscle tissue growth
Any process that activates, maintains or increases the rate of skeletal muscle growth.
Identifier: GO:0048633
Synonyms: up regulation of skeletal muscle growth; up-regulation of skeletal muscle growth; upregulation of skeletal muscle growth
Parent terms: is a regulation of skeletal muscle tissue growth; is a positive regulation of developmental growth; is a positive regulation of skeletal muscle tissue development
Regulates: positively regulates skeletal muscle tissue growth
